# lactosylceramide alpha-2,3-sialyltransferase activity

Organism: Rattus norvegicus
Source: Gene Ontology annotations
Aspect: molecular function
Evidence codes: IBA biological aspect of ancestor; IEA electronic annotation; ISO sequence orthology; ISS sequence or structural similarity

Catalysis of the reaction: cytolipin-H + CMP-N-acetylneuraminate = alpha-N-acetylneuraminyl-2,3-beta-D-galactosyl-1,4-beta-D-glucosylceramide + CMP. Alpha-N-acetylneuraminyl-2,3-beta-D-galactosyl-1,4-beta-D-glucosylceramide is also known as GM3.

Genes annotated directly (1):
- St3gal5 (ST3 beta-galactoside alpha-2,3-sialyltransferase 5): enables, IEA; ISS; IBA; ISO

Identifier: GO:0047291
Parent terms: is a sialyltransferase activity
